# gamma-glutamyl transpeptidase deficiency

Organism: Xenopus tropicalis
Source: Alliance of Genome Resources disease annotations
Evidence codes: IEA electronic annotation

An amino acid metabolic disorder characterized by accumulation of glutathione in the plasma and urine that has material basis in homozygous or compound heterozygous mutation in GGT1 on 22q11.23.

Associated genes (1):
- ggt1 (gamma-glutamyltransferase 1): implicated via orthology, IEA based on GGT1 (Hsa)

Identifier: DOID:0111257
Synonyms: gamma-glutamyl transferase deficiency; gamma-glutamyltransferase deficiency; Gamma-glutamyltranspeptidase deficiency; GGT1 deficiency; GGT DEFICIENCY; Glutathionuria
Parent terms: is a autosomal recessive disease; is a amino acid metabolic disorder
